Therapeutic Target Database, literature-reported target

Drugs by highest clinical status
Investigative: ISIS 2324; ISIS 1753; ISIS 1751

Function: A dimer of E2 interacts with a dimer of E1 in order to improve specificity of E1 DNA binding activity. Once the complex recognizes and binds DNA at specific sites, the E2 dimer is removed from DNA. E2 also regulates viral transcription through binding to the E2RE response element (5'-ACCNNNNNNGGT-3') present in multiple copies in the regulatory regions of the viral genome. Activates or represses transcription depending on E2RE's position with regards to proximal promoter elements including the TATA-box. Repression occurs by sterically hindering the assembly of the transcription initiation complex. Plays a role in the initiation of viral DNA replication.
Class: mRNA target
Synonyms: BPV regulatory protein E2 (mRNA)
Gene: HPV E2 mRNA
Target: Human papillomavirus E2 region messenger RNA (HPV E2 mRNA)
